Gene set: B cell differentiation
Species: Homo sapiens
Database: Harmonizome dataset GO Biological Process Annotations 2025
Description: The process in which a precursor cell type acquires the specialized features of a B cell. A B cell is a lymphocyte of B lineage with the phenotype CD19-positive and capable of B cell mediated immunity. (Gene Ontology, GO_0030183)
Link: http://amigo.geneontology.org/amigo/term/GO:0030183
Set type: biological process
Association: gene-biological process associations from curated gene annotations
Measurement: association by literature curation

Genes (54):
ADAM17 ADGRG3 AICDA AQP8 BLNK CD79A CD79B CEBPG CLCF1 CLSTN1 CR2 DCAF1 DNAJB9 FLT3 FLT3LG FNIP1 GPS2 HDAC4 HDAC5 HDAC9 HHEX IL10 IL11 IL4 IRF2BP2
ITGA4 ITGB1 JAK3 KIT KLF6 LYL1 MS4A1 MSH2 NFAM1 NHEJ1 PAX5 PIK3R1 PIK3R2 PIK3R3 PLCG2 PTPN2 PTPRC PTPRJ RABL3 RAG1 RAG2 SLC25A5 SLC39A7 SYVN1 TCF7L1
TOP2B TPD52 VCAM1 ZBTB7A
